# autosomal dominant nonsyndromic deafness 20

Organism: Drosophila melanogaster
Source: Alliance of Genome Resources disease annotations
Evidence codes: IEA electronic annotation

An autosomal dominant nonsyndromic deafness that is characterized by postlingual onset with high frequency progressive hearing loss and has material basis in mutation in the ACTG1 gene on chromosome 17q25.

Associated genes (7):
- Act42A (Actin 42A): implicated via orthology, IEA based on ACT1 (Sce), ACTG1 (Hsa)
- Act57B (Actin 57B): implicated via orthology, IEA based on ACT1 (Sce), ACTG1 (Hsa)
- Act5C (Actin 5C): implicated via orthology, IEA based on ACT1 (Sce), ACTG1 (Hsa)
- Act79B (Actin 79B): implicated via orthology, IEA based on ACT1 (Sce), ACTG1 (Hsa)
- Act87E (Actin 87E): implicated via orthology, IEA based on ACT1 (Sce), ACTG1 (Hsa)
- Act88F (Actin 88F): implicated via orthology, IEA based on ACT1 (Sce), ACTG1 (Hsa)
- Arp53D (Actin-related protein 53D): implicated via orthology, IEA based on ACT1 (Sce)

Identifier: DOID:0110550
Synonyms: autosomal dominant deafness 20; AUTOSOMAL DOMINANT NONSYNDROMIC HEARING LOSS 20; Deafness, autosomal dominant 20/26; DFNA20; DFNA26
Parent terms: is a autosomal dominant nonsyndromic deafness
